holoenzyme
Homo sapiens, Harmonizome dataset Phosphosite Textmining Biological Term Annotations

Set type: biological term
Association: protein-biological term associations by occurrence of biological term in abstracts of publications describing phosphosite on protein
Measurement: association by text-mining

Genes (67):
- AICDA (activation induced cytidine deaminase)
- AKAP13 (A-kinase anchoring protein 13)
- AKT1 (AKT serine/threonine kinase 1)
- AKT1S1 (AKT1 substrate 1)
- ANKRD28 (ankyrin repeat domain 28)
- AP2M1 (adaptor related protein complex 2 subunit mu 1)
- BAD (BCL2 associated agonist of cell death)
- CAMK2A (calcium/calmodulin dependent protein kinase II alpha)
- CAPN2 (calpain 2)
- CCND1 (cyclin D1)
- CCNH (cyclin H)
- CDC37 (cell division cycle 37, HSP90 cochaperone)
- CDKN1A (cyclin dependent kinase inhibitor 1A)
- CDKN1B (cyclin dependent kinase inhibitor 1B)
- CFTR (CF transmembrane conductance regulator)
- CREB1 (cAMP responsive element binding protein 1)
- CSNK2B (casein kinase 2 beta)
- DAPK1 (death associated protein kinase 1)
- DYNC1I1 (dynein cytoplasmic 1 intermediate chain 1)
- ERBB3 (erb-b2 receptor tyrosine kinase 3)
- FOXO1 (forkhead box O1)
- FOXO3 (forkhead box O3)
- GRIN2B (glutamate ionotropic receptor NMDA type subunit 2B)
- GSK3A (glycogen synthase kinase 3 alpha)
- GSK3B (glycogen synthase kinase 3 beta)
- H3C1 (H3 clustered histone 1)
- HCLS1 (hematopoietic cell-specific Lyn substrate 1)
- HDAC4 (histone deacetylase 4)
- IQGAP2 (IQ motif containing GTPase activating protein 2)
- MAPK1 (mitogen-activated protein kinase 1)
- MAPK14 (mitogen-activated protein kinase 14)
- MAPK3 (mitogen-activated protein kinase 3)
- MYC (MYC proto-oncogene, bHLH transcription factor)
- NKX3-1 (NK3 homeobox 1)
- PAK2 (p21 (RAC1) activated kinase 2)
- PDCD5 (programmed cell death 5)
- PDE4D (phosphodiesterase 4D)
- PDE5A (phosphodiesterase 5A)
- PDE6G (phosphodiesterase 6G)
- PJA2 (praja ring finger ubiquitin ligase 2)
- PKD1 (polycystin 1, transient receptor potential channel interacting)
- PPP1R12A (protein phosphatase 1 regulatory subunit 12A)
- PPP1R12B (protein phosphatase 1 regulatory subunit 12B)
- PPP1R14A (protein phosphatase 1 regulatory inhibitor subunit 14A)
- PPP1R14B (protein phosphatase 1 regulatory inhibitor subunit 14B)
- PPP1R14C (protein phosphatase 1 regulatory inhibitor subunit 14C)
- PPP1R14D (protein phosphatase 1 regulatory inhibitor subunit 14D)
- PPP2CA (protein phosphatase 2 catalytic subunit alpha)
- PPP2R5A (protein phosphatase 2 regulatory subunit B'alpha)
- PPP2R5B (protein phosphatase 2 regulatory subunit B'beta)
- PPP2R5D (protein phosphatase 2 regulatory subunit B'delta)
- PRKAA1 (protein kinase AMP-activated catalytic subunit alpha 1)
- PRKACA (protein kinase cAMP-activated catalytic subunit alpha)
- PRKACB (protein kinase cAMP-activated catalytic subunit beta)
- PRKCZ (protein kinase C zeta)
- RPS6KB1 (ribosomal protein S6 kinase B1)
- SNAI1 (snail family transcriptional repressor 1)
- SPHK1 (sphingosine kinase 1)
- SRC (SRC proto-oncogene, non-receptor tyrosine kinase)
- STK11 (serine/threonine kinase 11)
- STK24 (serine/threonine kinase 24)
- TNNI3 (troponin I3, cardiac type)
- TP53 (tumor protein p53)
- TYMS (thymidylate synthetase)
- XRCC5 (X-ray repair cross complementing 5)
- XRCC6 (X-ray repair cross complementing 6)
- YWHAH (tyrosine 3-monooxygenase/tryptophan 5-monooxygenase activation protein eta)
